Organism: Homo sapiens
Source: Harmonizome dataset PFOCR Pathway Figure Associations 2023
Set type: pathway

Genes (11):
- GDNF (glial cell derived neurotrophic factor)
- GLI3 (GLI family zinc finger 3)
- GRB2 (growth factor receptor bound protein 2)
- KCP (kielin cysteine rich BMP regulator)
- NOTCH1 (notch receptor 1)
- NOTCH2 (notch receptor 2)
- NOTCH3 (notch receptor 3)
- NOTCH4 (notch receptor 4)
- RET (ret proto-oncogene)
- SHH (sonic hedgehog signaling molecule)
- SMO (smoothened, frizzled class receptor)

Gene set: PMC2789488__F3
Schema of major signaling pathways involved in renal development (for space and clarity, not all factors in each pathway shown) (Pathway Figure Optical Character Recognition, )
Study: PMC2789488
Link: https://pfocr.wikipathways.org/figures/PMC2789488__F3.html
